Organism: Gallus gallus
Source: miRDB v6.0
Method: targets predicted by MirTarget, scored from 50 to 100; a score above 80 is most likely real

Predicted targets, score 80 to 90 (2):
ERBIN, SAMD10

Transcript models since retired from RefSeq, score 80 or more (5):
XM_004947117, XM_015277606, XM_015277608, XM_015277610, XM_425711

microRNA: gga-miR-1595-3p
